Gene set: kcna3
Species: Homo sapiens
Database: Harmonizome dataset GeneRIF Biological Term Annotations
Description: potassium channel, voltage gated shaker related subfamily A, member 3. Potassium channels represent the most complex class of voltage-gated ion channels from both functional and structural standpoints. Their diverse functions include regulating neurotransmitter release, heart rate, insulin secretion, neuronal excitability, epithelial electrolyte transport, smooth muscle contraction, and cell volume. Four sequence-related potassium channel genes - shaker, shaw, shab, and shal - have been identified in Drosophila, and each has been shown to have human homolog(s). This gene encodes a member of the potassium channel, voltage-gated, shaker-related subfamily. This member contains six membrane-spanning domains with a shaker-type repeat in the fourth segment. It belongs to the delayed rectifier class, members of which allow nerve cells to efficiently repolarize following an action potential. It plays an essential role in T-cell proliferation and activation. This gene appears to be intronless and it is clustered together with KCNA2 and KCNA10 genes on chromosome 1. [provided by RefSeq, Jul 2008] (NCBI Entrez Gene Database, 3738)
Set type: biological term
Association: gene-biological term associations from literature-supported statements describing functions of genes
Measurement: association by literature curation

Genes (2):
CMYA5, KCNA3
